Organism: Homo sapiens
Source: Harmonizome dataset DisGeNET Gene-Disease Associations
Set type: disease
Association: gene-disease associations curated from genetic association studies
Measurement: genetic association by data aggregation from genome-wide association and other genetic association studies

Genes (96):
MRC1, HLA-B, ING3, PIN1, SMARCB1, TERT, IL13, SOX4, TGFA, AR, S100A8, CXCL1, XRCC1, NME1, EIF4E, SCN8A, PRAME, MIA3, KAT5, RNASE7, KRT25, EGFR, DRG2, BRMS1, MAPK1,
MMP1, CDK4, ING4, IGFBP7, RHCE, PMEL, BRAF, COL9A2, LGALS1, FBXW7, TP53, ARNT, COL9A3, TCHH, CDKN2A, HNRNPK, CLDN11, BRCA1, CDK6, LGALS3, EPHB2, AMACR, MIF, CTSD, STAT3,
SSX2B, CCND3, GSTT1, U2AF2, SSX2, MDM2, LAMC2, MLH1, MMP2, TNF, MC1R, SESN2, CD1C, RECQL4, IL18, PAM, GSTM1, MSH2, APOE, RTEL1, IL22, COMP, ETS1, COL9A1, TERF2,
AQP1, MMP13, BCL2, TNS4, OSM, CADM1, S100A7, CSF2, BBC3, CCND1, IL1B, LRIT1, EDNRB, CD82, GHRH, NRAS, DUSP3, GNMT, TRH, FSCN1, SHCBP1

Set: Dysplastic Nevus
Link: https://www.disgenet.org/browser/0/1/0/C0205748
